Organism: Homo sapiens
Source: Harmonizome dataset NURSA Protein Complexes
Set type: protein complex
Association: protein-protein complex associations by identification of protein in complex recovered using IP-MS
Measurement: protein complex by immuno-precipitation followed by mass spectrometry

Genes (346):
SNRPD3 CC2D1A HCFC1 NUP210L LARS1 MARS1 GTF3C2 RPL11 DDX50 RPL3 S100P AARS1 LYZ MYH9 TANC2 ATXN1L DHX15 H4C16 TCP1 S100A4 MAGED2 TCF3 DDX20 EEF1G RANGAP1
TPM2 PCBP2 CHERP RPS3A RPLP0 EMSY WDR70 RPL13 ANXA1 SMARCB1 RBMXL1 TERF2IP SMN1 EEF1A2 CLTCL1 DYNLL2 EXOSC6 VIM ILF3 PLOD3 FEN1 SART1 SNRPD1 RFC4 SNRPA1
NAT10 PABPN1 ENO1 GAPDH H1-1 FLNB KARS1 HSPE1 STOM HSPA1L DDX17 MYH10 RPL18 HNRNPR MYH14 AHSA1 RPS14 RPL30 TUBA1C PTBP1 MXRA5 RBM25 FLNA RPL7A SPTBN1
DSP SLTM CSTA MYO3A AHCY NUMA1 RPL29 SUMO4 MYL1 HNRNPA2B1 HDAC1 GTF2I ALYREF HNRNPM ACTC1 MATR3 POLDIP3 CAPZA1 TPM4 MYH11 RPA1 NUDC SNRPD2 PUF60 EPM2A
EPRS1 IQGAP1 PCBP1 POLR1B PDCD6IP RAB5C RPSA DNM2 CHD4 RPL21 NOLC1 SNRPE PCBP3 ELAVL1 HSP90B1 STIP1 RPS28 TSC2 RFC1 RPL34 HSP90AA1 DCD ARHGEF2 HSPD1 TKT
RPL31 MIDEAS CCT3 PRPF19 PDS5A SRP14 SCAF11 TRIM28 RACGAP1 TUBB6 SNRNP200 B3GLCT FUBP1 TOP2B TPX2 SEPTIN7 ALPI PRKDC PRDX1 TMPO BTBD10 PPP1R12A TPR LMO7 TUBA3E
RPL24 CD2AP GCN1 RPS23 TUBB2A DMXL1 DLAT BCLAF1 JUP ATR RFC3 MYL12A PABPC1 HSPA5 NACA RPL5 RPL23 ILF2 PRDX2 HNRNPL MUSK FIP1L1 RAB11A ANXA2 SMC1A
EIF4A3 POLR2A KIF23 HSPA8 RAB33B RPS8 NUDT21 CASP14 MDC1 HNRNPD RPS4Y1 TPM1 LMNA ATRIP WRNIP1 NUCLEOLIN TUBB ACTG2 SET LDHB CAPZB SCAF4 VCL ACTN4 TPM3
NPM1 MYO1C RPS25 TARDBP TAGLN2 SPTAN1 RCN1 FHL3 SOD1 EEF1A1 EIF4A1 RPS3 H2BC10 PRMT6 CKAP5 TUBA1B EIF4A2 APC RPS13 ACTL6A TCOF1 CPD PBRM1 DDX21 TRIP13
RPS16 XRCC6 PPIA RIF1 SFPQ INTS1 FASN CDC42EP4 RPL4 CARM1 RPL8 PPP1CB PPP1CC TXN YWHAB TPI1 POLR1G RBM39 LDHA MSANTD4 EXOSC9 SF3B3 KIF5C TUBB4B CYP24A1
STMN1 MAP3K2 PKM CALD1 ESPL1 HSPA2 PARP1 HNRNPC CSE1L RPL10A RPL27 RPLP2 CLASP2 XRCC5 HSPB1 RFC2 DHX9 CCT8 LOC391722 ENTR1 HNRNPK GSN KPNB1 ACTBL2 SF3A1
POLR1A HNRNPUL2 RPS27A RUVBL1 EEF2 DIDO1 CLCN1 DDX3Y CLTC SMARCC2 SMC3 DSG1 LIMCH1 WDR5 PHGDH AFAP1 DDX5 TOP1 EXOSC10 HSP90AB1 DDB1 GATAD2A HSPA9 MKI67 PPIB
SMARCA5 TOP2A HNRNPA1 WDHD1 MOB1A HNRNPAB GTF3C5 EEF1D HNRNPU LCN1 U2AF1 ACTA1 ENGASE H2AC8 NDRG1 RPS17 PFN1 TAF15 RARS1 H1-3 TRAF7 HLTF DARS1 RPL23A SIN3B
EIF2S1 MYL12B C4B MYL6 IARS1 ACTB SCYL1 HSPA1B EIF5AL1 HSPA6 AIMP1 RPS18 DDX39A GEMIN5 MORC2 RPS7 NME1 DLST USO1 ACTG1 ALDOA

Gene list: BL4102 (PRMT6)
